Set: MP_DILATED_HEART_LEFT_VENTRICLE
Species: Mus musculus
Database: MSigDB 2026.2.Mm, Mammalian Phenotype Ontology
Description: the luminal space of the lower left chamber of the heart is increased in volume or area, usually with an increase in contained fluid
Exact source: MP:0002753

Members (104):
Ssr1 Alpk3 Eddm3b Lama4 Ldb3 D830005E20Rik Lamp2 Scn5a Timp3 Abcc9 Vcan Dsg2 Efcab14 Tbx20 Pax3 Pnpla2 Slc4a1 Zdhhc2 Myoz2 Pdgfb Mapkap1 Cap2 Pdlim5 Kcnj8 Cluh
Hoxa3 Dusp7 Polg Ywhaq Pex1 Snx25 Ncam2 Pcdhgc3 Npr1 Synm Crk Igf2r Slc6a6 Rbm20 Ptpn11 Ppp1r14d Lmod2 Rb1cc1 Fgf9 Plce1 Gab1 Cav1 Hand2 Hycc1 Nos3
Klf15 Tnni3k Atp2a2 Grem2 Il6 Nexn Adipoq Ckmt2 Ace2 Gt(ROSA)26Sor Chga Sulf1 Myh6 3425401B19Rik Ncf1 Arhgap40 Tatdn1 Myh11 Ngf Gaa Fnip1 Aifm1 Bag5 Mybpc3 Hells
Sod2 Gja1 Cav3 Des Csrp3 Baz1b Hey2 Lrrc10 Ttn Fkbp1a Lmna Hbegf Zmpste24 Fbxw5 Agtr2 Slco2a1 Opa3 Ptger4 Myl7 Col1a2 Tnnt2 Nol3 Acot12 Rbm39 Pdlim3
Zfp280d Mmp2 Hrc Mlip
